Relations of Homo sapiens TRAK1 in MSigDB transcription factor motif sets, through Pathway Commons

TRAK1 has its expression controlled by TCF3.